Disease: vulvovaginal candidiasis
Species: Xenopus tropicalis
Database: Alliance of Genome Resources disease annotations
Description: A candidiasis that involves fungal infection of the vaginal mucous membranes in women caused by Candida albicans. The symptoms include intense vulval pruritus, burning, erythema and dyspareunia associated with a creamy white, curd-like discharge.
Identifier: DOID:2272
Synonyms: candidal cervix; candidal vulvovaginitis; candidiasis of vulva and vagina; monilial vaginitis; monilial vulvovaginitis; vulvovaginal candidiases
Parent terms: is a candidiasis; is a vulvovaginitis
Evidence codes: IEA electronic annotation

Associated genes (5):
- cxcl8b.2 (C-X-C motif chemokine ligand 8b gene 2): marker via orthology, IEA based on CXCL8 (Hsa)
- cxcl8a.2 (C-X-C motif chemokine ligand 8a gene 2): marker via orthology, IEA based on CXCL8 (Hsa)
- cxcl2 (C-X-C motif chemokine ligand 2): marker via orthology, IEA based on CXCL8 (Hsa)
- mbl2 (mannose binding lectin 2): implicated via orthology, IEA based on MBL2 (Hsa)
- cxcl8a (C-X-C motif chemokine ligand 8a gene 1): marker via orthology, IEA based on CXCL8 (Hsa)
